Gene list: METHYSERGIDE
Species: Homo sapiens
Database: Enrichr library DGIdb Drug Targets 2024
Set type: protein targets of a drug or compound
Resource: https://dgidb.org/

Genes (10):
- ALDH1A1 (aldehyde dehydrogenase 1 family member A1)
- DRD1 (dopamine receptor D1)
- EHMT2 (euchromatic histone lysine methyltransferase 2)
- HTR1A (5-hydroxytryptamine receptor 1A)
- HTR2A (5-hydroxytryptamine receptor 2A)
- HTR2C (5-hydroxytryptamine receptor 2C)
- HTR7 (5-hydroxytryptamine receptor 7)
- RECQL (RecQ like helicase)
- RGS4 (regulator of G protein signaling 4)
- VDR (vitamin D receptor)
